Organism: Homo sapiens
Source: ChEA3 tissue library, ovary
Content: genes co-expressed with the factor in samples of this tissue

Co-expressed genes (300):
PFKFB4, PRTN3, FBLN1, AC073091.2, CENATAC, CA9, ADSS1, ELANE, CRYBB2P1, TLE6, SEMA3B, ZNF785, EIF1P3, AC005559.3, PDZD7, RAB24, HR, AC005176.2, FAM193B, COL7A1, RIPPLY3, RP11-77B22.1, MTARC1, MTND4P15, IARS2P1,
CRELD1, ODAD1, TAMALIN, CICP5, AL354828.1, VKORC1, METTL27, CORO6, RCCD1, MNMIP1, SLC26A11, TMEM134, DNAH10OS, RP11-270M14.1, ART3, FAM229A, WNT6, AHSA2P, SMOC1, SMOX, PPDPFL, RP4-669L17.8, MSH5-SAPCD1, RP11-311P8.2, GSTM2,
KIFC3, ICAM5, NPIPA7, CHURC1-FNTB, CDK5RAP3, HMGB3P10, PICK1, KIF26A, MYL2, TSSK3, SHC1P2, GGA1, WDR83, AC024162.2, NSUN5P1, TRABD, ZNF280A, ADAMTSL5, STX10, MAPK4, SNAI1P1, HMG20B, MPST, WDR54, RP11-109N23.1,
KLHL34, LPCAT4, CDK10, DGAT2L7P, BRICD5, SEPTIN4, PRKAG3, SIK1, KCNE5, PTPRVP, PGK1P2, ALPI, AL353662.1, RP11-347J14.4, WNT10B, RP11-10I6.2, PLEKHJ1, RP11-546B8.6, RPSAP16, ACTG1P17, CASS4, FAM9B, CSNK1G2, MSH5, AP000347.4,
MTND1P36, RND1, NELFA, CCHCR1, RP11-19G24.1, CARTPT, NSG2, SPDYC, WDR37, YPEL3, OR52Z1, DDIT4, DOT1L, RP11-540B6.2, CLASRP, BSG, RP11-809H16.3, ACTN3, FAM8A2P, AC017078.1, RP11-289I10.2, CELF5, GOLGA8A, RP11-44N12.4, KB-1027C11.4,
RP11-342F21.1, ENO2, RP11-162O14.1, RP11-162O14.2, LPCAT1, ASB16, C11orf86, FKBP9P1, KMT5C, RP11-597D13.7, RPL18P13, OGFR, MFSD12, KRTAP9-6, CERS5, CYP27C1, MDM4, ZNF603P, VARS2, ANKRD9, RP3-499B10.3, SGSM2, MINK1, RP11-566K19.12, C2orf92,
INGX, COX5AP2, RPL21P41, RP11-467L19.8, RP11-546M4.1, SULT1C2, DOK3, RP1-296G17.3, TNNT3, ANKRD54, MXD3, MRPL20P1, CKM, CTD-2230M5.3, PEAK3, GRM6, GFI1B, ZFP57, RP11-84A14.6, AC254788.1, EIF1AY, AC008155.2, CTD-2544L4.1, PYGM, CSNK1D,
RP4-725G10.3, AL022344.2, MTND2P6, RP11-3L10.3, RPL23AP51, IGHVII-28-2, INTS3, RP11-81M19.1, LYPD3, SDAD1P2, RP5-1024G6.9, KRT18P62, RP6-204F4.2, ZACNP1, PRB3, RP11-393K19.1, FCF1P9, ACTL9, TPI1P2, ST3GAL2, ABCA7, SLC22A6, PPFIA4, SLX1A, TMEM169,
AC073465.1, KRT8P13, GOLGA6L3P, KRT18P43, FOXRED1, ATG9A, DNAJB2, RP11-5A19.5, ZNF33BP1, RP11-471G13.2, ALDH3B1, RP11-466J24.1, CAMK2A, PCDHB1, PABPC1L, GSTM5P1, KRT18P4, RP11-432I13.6, AC010522.1, LRRK2, LRRC37BP1, RP11-62C3.10, TYRL, PKN3, ARHGAP27,
RP5-947P14.2, RP11-250H24.2, ST13P19, IPO7P2, CITED4, FAM86B3P, RP11-177B4.1, LUC7L, SPG7, NDUFB9P1, MYH7, KCNMB3P1, NEB, AC004980.7, RP11-844G16.1, HEXD, TMCO2, RILPL1, RPS26P3, RP11-577N1.2, RP11-5N19.3, RPS3AP43, RAX, TNFAIP8, RP4-816N1.8,
RPS20P22, FAM30B, SLC2A1, RP11-666O2.5, GNPTG, ZNF69, SUMO2P6, RP11-456P18.2, ARL2BPP2, SFI1, P3H4, PCDHGA6, RAP2CP1, C20orf96, LZTS2, SOX13, AP000347.2, USP12PX, RP11-767N6.2, PRR25, GAPDHP71, SLC16A3, UCP3, CPT1B, TMEM80,
HNRNPA1P51, RP11-69M1.1, SLC22A14, ZNF692, GALR3, RP11-206L10.2, RPF2P1, CTC-563A5.4, RP11-346E8.1, MGC2752, NCR1, RP4-809F18.1, SCT, TLX3, PDZD9, CENPT, FAM86KP, RP11-288K12.1, POLL, USHBP1, FUT6, EHBP1L1, PIP5KL1, RBM4B, PTX4

Transcription factor: ANKZF1 (ankyrin repeat and zinc finger peptidyl tRNA hydrolase 1)
